Organism: Mus musculus
Source: miEAA, miRWalk GO mature

microRNAs (4):
- mmu-miR-30e-5p
- mmu-miR-7b-5p
- mmu-miR-425-5p
- mmu-miR-34b-5p

microRNA set: GO0004703 g protein coupled receptor kinase activity
